Organism: Mus musculus
Source: Alliance of Genome Resources curated wild-type expression
Aspect: anatomical structure

Genes expressed here (4):
- Robo2 (roundabout guidance receptor 2): (TS22, RNA in situ) PMID:29031500
- Mid1 (midline 1): (TS24, RNA in situ) PMID:9467009
- Wnt4 (WNT family member 4): (TS24, RNA in situ) PMID:29031500; (TS22, RNA in situ) PMID:29031500; 2 more
- Arhgef12 (Rho guanine nucleotide exchange factor 12): (TS22, immunohistochemistry) PMID:14513355

Further genes annotated to more specific terms (75):
Adh1, Afp, Appl2, Ar, Atp1b1, Bmp2, Ca12, Cd34, Cdh1, Cdkn1a, Cdx4, Ceacam1, Chga, Chrm3, Cthrc1, Ctnnb1, Cyp11a1, Dlg1, Dusp5, Etv5, Evx1, Evx2, Fgf8, Fgfbp1, Fgfr2,
Foxa1, Foxa2, Fut4, Gata5, Gpa33, Grb7, Hnf1b, Hnf4a, Hoxb7, Hoxc8, Hoxd13, Hr, Hspg2, Ifitm1, Igf2r, Igsf8, Ihh, Itga6, Kit, Klf5, Krt5, Krt8, Lgals7, Lgr5, M6pr,
Marcksl1, Mdk, Muc2, Ndrg1, Osr1, Prdm1, Pten, Rbp4, Rif1, Shh, Snrk, Sox11, Sox4, Spred2, Stk11, Syt1, Tfap2c, Tff3, Trp63, Vasn, Vcan, Wnt11, Wnt5a, Zeb1, Zfp750

Structure: hindgut mucosa
Identifier: EMAPA:27067
Parent terms: is a alimentary system mucosa; part of hindgut
Child terms with annotated genes: hindgut epithelium (76)
